Organism: Mus musculus
Source: miEAA, miRWalk GO mature

microRNAs (6):
mmu-let-7b-5p, mmu-miR-17-5p, mmu-miR-19b-3p, mmu-miR-30e-5p, mmu-miR-340-5p, mmu-miR-541-5p

microRNA set: GO0008135 translation factor activity nucleic acid binding
